Organism: Homo sapiens
Source: miEAA, HMDD precursor

microRNAs (1):
hsa-mir-4639

microRNA set: Tooth Agenesis
